Transcription factor: STAT4 (signal transducer and activator of transcription 4)
Species: Homo sapiens
Database: ChEA3 tissue library, colon
Content: genes co-expressed with the factor in samples of this tissue

Co-expressed genes (300):
RP11-75L1.2, CD96, CD48, EVI2A, SASH3, CD300A, LAT, TRAC, P2RY8, CD53, PRKCB, ITGAL, SP110, CALHM6, GNG2, IKZF1, APBB1IP, TNFSF8, PIK3R5, VAV1, RASGRP1, FYB1, C16orf54, HCLS1, LILRA4,
CD2, CLEC2D, DOCK2, WIPF1, PTPN22, BIN2, SP140, ARHGDIB, PTPRC, CERKL, GPR171, ITGB7, KRT72, TRDC, FMNL1, MYO1G, ARHGAP30, TLR2, LAT2, SEMA4D, TRBC1, RNF166, IPCEF1, CCR7, THEMIS2,
IL2RB, SIGLEC14, NCKAP1L, KLRK1, KIR2DL1, DPEP2, CD3D, KLRC4-KLRK1, RASSF5, GPR65, LAPTM5, GPSM3, MOB3A, TESPA1, SLAMF6, CLEC12B, WAS, SIGLEC9, AKNA, PSTPIP1, IL21R, DOCK8, PARVG, SLA, CD300C,
PIK3CD, LCP1, LILRB2, JAK3, TRAF3IP3, GAB3, PLCB2, ARHGEF6, ARHGAP25, ARMH1, HVCN1, ACAP1, FCGR2B, LILRB1, LSP1, RUNX3, SNX20, SLA2, HRH2, CDC42SE1, EVL, CD8A, CYTH4, KCNAB2, LCK,
CD40LG, CD6, EVI2B, TRBC2, PTPN6, NLRP1, ARHGAP9, ZNF831, FAM78A, LILRA6, CORO1A, CD37, TRBV7-9, TMEM71, RASAL3, PPM1M, TRAT1, VSIR, RIPOR2, GIMAP7, SIRPB2, C5AR1, TBC1D10C, ITK, PREX1,
RCSD1, TASL, RASGRP2, LILRA1, OSCAR, FGR, ITGAM, GMFG, IL16, SIGLEC10, LILRA5, ITGB2, CLEC7A, C11orf21, IL10RA, TRAV8-3, ARHGAP45, INPP5D, PTAFR, FCMR, HCK, CELF2, ARRB2, DOK2, FGD3,
STAT5A, S1PR4, ST8SIA4, KIR2DS4, CYLD, CLEC2B, MATK, LCP2, ITGAX, ADGRE1, TRGC1, TAGAP, SAMHD1, IGSF6, ADAM8, YPEL3, IFNAR2, AGAP2, BTG1P1, PILRA, CD300LB, LILRA2, ZNF671, LILRB3, MYO1F,
KIAA0040, RP11-1094M14.8, SEPTIN1, BTK, LST1, RIN3, MSL3, STK10, SPI1, RUBCN, ICAM3, CX3CR1, CARD11, SRGN, NLRC3, SLC12A6, SH2D1B, UCP2, RASGRP4, GZMM, LPXN, HLA-E, CXorf65, RAC2, P2RY13,
KLRB1, GIMAP4, SSH2, NCF2, SIRPB1, IL18RAP, LY86, IFI30, CR1, GPR132, CLEC4A, CFP, NCF1B, ADGRE5, LRRC25, RP11-291L22.9, TRAV14DV4, TRAV12-1, NFAM1, TRGC2, ADCY7, NCF1C, C19orf38, RHOH, IL17RA,
RGS14, DEF6, TRBV4-1, TNFRSF1B, LIMD2, JAML, FCRL3, CD33, TNFSF14, TBX21, RASSF2, LRRK2, CD4, CYBB, TMC8, PLXNC1, RGS19, KLRC1, LTB, RHOG, KLRF1, TBXAS1, TRAV8-1, SELPLG, TRAV8-4,
MAP4K1, TRAV21, RAB44, ARHGEF1, FCGR3A, TSPAN32, TRBV6-6, CLEC12A, MAX, SIPA1, RGS18, TLR8, CHST2, ALOX5, DPYD, AMPD2, NME8, TRGV8, IL7R, PYHIN1, SELL, STX11, THEMIS, CD28, FUT7,
TRAV12-2, ADGRG3, RNASE2, HLA-C, SIGLEC5, ADORA2A, FAM231D, GRAP2, IRAK3, CREB5, ANXA2R, TLR5, MLC1, FCRL6, ANKRD13D, GBP2, LYN, BTN3A1, FCRLA, CCR2, CARD8, PRAM1, HLA-DOB, TRGV10, EOMES
